# neuropeptide receptor binding (GO:0071855)

Organism: Mus musculus
Source: miEAA, GO Annotations indirect mature

microRNAs (2):
mmu-miR-1a-3p, mmu-miR-26a-5p
